microRNA set: neuron projection development (GO:0031175)
Species: Homo sapiens
Database: miEAA, GO Annotations indirect mature

microRNAs (1364):
hsa-miR-1284, hsa-miR-219a-2-3p, hsa-miR-6812-5p, hsa-miR-4260, hsa-miR-657, hsa-miR-744-5p, hsa-miR-3924, hsa-miR-409-3p, hsa-miR-200a-5p, hsa-miR-2116-5p, hsa-miR-191-5p, hsa-miR-29a-3p, hsa-miR-6780a-3p, hsa-miR-6859-3p, hsa-miR-135a-5p, hsa-miR-130b-3p, hsa-miR-513a-3p, hsa-miR-217-5p, hsa-miR-106a-5p, hsa-miR-328-3p, hsa-miR-9500, hsa-miR-583, hsa-miR-5192, hsa-miR-4488, hsa-miR-6810-5p,
hsa-miR-4499, hsa-miR-1323, hsa-miR-6854-5p, hsa-miR-6867-3p, hsa-miR-208b-5p, hsa-miR-7106-5p, hsa-miR-3133, hsa-miR-1199-5p, hsa-miR-4775, hsa-miR-1261, hsa-miR-4301, hsa-miR-1243, hsa-miR-4519, hsa-miR-548h-5p, hsa-miR-3974, hsa-miR-4760-3p, hsa-miR-6833-3p, hsa-miR-3919, hsa-miR-6720-5p, hsa-miR-584-5p, hsa-miR-4648, hsa-miR-6880-5p, hsa-miR-101-3p, hsa-miR-6814-5p, hsa-miR-215-5p,
hsa-miR-4650-3p, hsa-miR-2276-5p, hsa-miR-609, hsa-miR-1-3p, hsa-miR-4510, hsa-miR-3174, hsa-miR-3661, hsa-miR-6129, hsa-miR-145-5p, hsa-miR-146b-3p, hsa-miR-6740-5p, hsa-miR-20b-5p, hsa-miR-3173-5p, hsa-miR-6768-3p, hsa-miR-5193, hsa-miR-498-5p, hsa-miR-3148, hsa-miR-7844-5p, hsa-miR-363-3p, hsa-miR-506-5p, hsa-miR-6773-3p, hsa-miR-2682-3p, hsa-miR-3680-5p, hsa-miR-204-3p, hsa-miR-550a-5p,
hsa-miR-4468, hsa-miR-4716-3p, hsa-miR-548t-5p, hsa-miR-6848-5p, hsa-miR-186-5p, hsa-miR-548ae-5p, hsa-miR-99b-3p, hsa-miR-5010-5p, hsa-miR-3135b, hsa-miR-4685-5p, hsa-miR-548m, hsa-miR-323a-5p, hsa-miR-4796-3p, hsa-miR-200b-5p, hsa-miR-4731-5p, hsa-miR-6878-5p, hsa-miR-1179, hsa-miR-6769a-5p, hsa-miR-548d-3p, hsa-miR-1207-5p, hsa-miR-4257, hsa-miR-203a-3p, hsa-miR-6894-5p, hsa-miR-548v, hsa-miR-371a-5p,
hsa-miR-6794-5p, hsa-miR-548c-5p, hsa-miR-1976, hsa-miR-6796-5p, hsa-miR-4472, hsa-miR-3157-3p, hsa-miR-766-3p, hsa-miR-548o-5p, hsa-miR-3177-5p, hsa-miR-4725-3p, hsa-miR-6809-5p, hsa-miR-3126-5p, hsa-miR-6071, hsa-miR-3935, hsa-miR-2355-5p, hsa-miR-17-5p, hsa-miR-6845-3p, hsa-miR-4463, hsa-miR-4787-5p, hsa-miR-7112-3p, hsa-miR-6748-3p, hsa-miR-4529-5p, hsa-miR-548x-5p, hsa-miR-6750-3p, hsa-miR-208a-5p,
hsa-miR-3121-5p, hsa-miR-17-3p, hsa-miR-4292, hsa-miR-6890-3p, hsa-miR-3652, hsa-miR-648, hsa-miR-3665, hsa-miR-1193, hsa-miR-320b, hsa-miR-21-5p, hsa-miR-500a-5p, hsa-miR-593-3p, hsa-miR-31-5p, hsa-miR-646, hsa-miR-4701-3p, hsa-miR-4497, hsa-miR-1251-5p, hsa-miR-4789-3p, hsa-miR-548az-3p, hsa-miR-3180, hsa-miR-7162-3p, hsa-miR-891b, hsa-miR-5590-3p, hsa-miR-5003-3p, hsa-miR-192-5p,
hsa-miR-3166, hsa-miR-3170, hsa-miR-218-1-3p, hsa-miR-1286, hsa-miR-1268a, hsa-miR-8079, hsa-miR-548ap-5p, hsa-miR-4699-3p, hsa-miR-4303, hsa-miR-6871-3p, hsa-miR-6072, hsa-miR-892a, hsa-miR-122b-5p, hsa-miR-3187-5p, hsa-miR-3688-3p, hsa-miR-4723-5p, hsa-let-7g-5p, hsa-miR-2053, hsa-miR-3620-3p, hsa-miR-4531, hsa-miR-4312, hsa-miR-6132, hsa-miR-570-3p, hsa-miR-6749-3p, hsa-miR-548h-3p,
hsa-miR-6839-3p, hsa-miR-6750-5p, hsa-miR-6124, hsa-miR-6849-5p, hsa-miR-6736-5p, hsa-miR-1200, hsa-miR-3692-3p, hsa-miR-449c-5p, hsa-miR-3663-5p, hsa-miR-637, hsa-miR-769-5p, hsa-miR-455-3p, hsa-miR-4682, hsa-miR-6847-3p, hsa-miR-152-5p, hsa-miR-216b-3p, hsa-miR-595, hsa-miR-1295b-3p, hsa-miR-6771-5p, hsa-miR-3125, hsa-miR-6512-3p, hsa-miR-526b-3p, hsa-miR-7160-5p, hsa-miR-34a-5p, hsa-miR-16-1-3p,
hsa-miR-5586-3p, hsa-miR-6504-3p, hsa-miR-6733-3p, hsa-miR-4255, hsa-miR-6831-5p, hsa-miR-552-3p, hsa-miR-663a, hsa-miR-466, hsa-miR-562, hsa-miR-6769b-3p, hsa-miR-520b-3p, hsa-miR-6807-5p, hsa-miR-20a-5p, hsa-miR-105-5p, hsa-miR-199b-3p, hsa-miR-5693, hsa-miR-6785-5p, hsa-miR-320d, hsa-miR-6766-5p, hsa-miR-4284, hsa-miR-6875-5p, hsa-miR-3162-5p, hsa-miR-5582-3p, hsa-miR-6838-5p, hsa-miR-506-3p,
hsa-miR-1225-3p, hsa-miR-3907, hsa-miR-6133, hsa-miR-6762-3p, hsa-miR-423-5p, hsa-miR-548x-3p, hsa-miR-324-5p, hsa-miR-8066, hsa-miR-8087, hsa-miR-3616-5p, hsa-miR-103a-3p, hsa-miR-4763-3p, hsa-miR-95-5p, hsa-miR-142-3p, hsa-miR-301a-3p, hsa-miR-3136-5p, hsa-miR-548am-5p, hsa-miR-520h, hsa-miR-1292-3p, hsa-miR-197-5p, hsa-miR-4751, hsa-miR-30c-1-3p, hsa-miR-152-3p, hsa-miR-6879-3p, hsa-miR-6872-3p,
hsa-miR-5001-3p, hsa-miR-302b-3p, hsa-miR-4691-5p, hsa-miR-6884-5p, hsa-miR-7113-3p, hsa-miR-4522, hsa-miR-642a-5p, hsa-miR-513a-5p, hsa-miR-5196-3p, hsa-miR-6748-5p, hsa-miR-4473, hsa-miR-222-3p, hsa-miR-448, hsa-miR-518a-5p, hsa-miR-4700-5p, hsa-miR-4736, hsa-miR-3149, hsa-miR-6858-5p, hsa-miR-5697, hsa-miR-4306, hsa-miR-6829-5p, hsa-miR-339-5p, hsa-miR-140-3p, hsa-miR-7856-5p, hsa-miR-4327,
hsa-miR-4707-3p, hsa-miR-6791-5p, hsa-miR-4476, hsa-miR-4653-3p, hsa-miR-3934-5p, hsa-miR-6826-3p, hsa-miR-4778-3p, hsa-let-7a-3p, hsa-miR-26a-1-3p, hsa-miR-1908-5p, hsa-miR-6818-3p, hsa-miR-4525, hsa-miR-652-3p, hsa-miR-4781-3p, hsa-miR-1185-1-3p, hsa-miR-4763-5p, hsa-miR-4667-5p, hsa-miR-1910-5p, hsa-miR-5698, hsa-miR-580-3p, hsa-miR-302a-3p, hsa-miR-342-3p, hsa-miR-323a-3p, hsa-miR-1827, hsa-miR-29c-3p,
hsa-miR-6083, hsa-miR-548aj-5p, hsa-miR-4757-5p, hsa-miR-1275, hsa-miR-4788, hsa-miR-641, hsa-miR-153-3p, hsa-miR-1248, hsa-miR-548g-5p, hsa-miR-6848-3p, hsa-miR-6074, hsa-miR-4643, hsa-miR-488-3p, hsa-miR-3614-5p, hsa-miR-548aw, hsa-miR-3176, hsa-miR-6886-3p, hsa-miR-455-5p, hsa-miR-6808-5p, hsa-miR-211-5p, hsa-miR-519b-3p, hsa-miR-21-3p, hsa-miR-4453, hsa-miR-548a-3p, hsa-miR-2682-5p,
hsa-miR-3175, hsa-miR-660-3p, hsa-miR-1825, hsa-miR-143-5p, hsa-miR-548av-3p, hsa-miR-10b-3p, hsa-miR-1233-3p, hsa-miR-3613-5p, hsa-miR-539-5p, hsa-miR-6736-3p, hsa-miR-6798-5p, hsa-miR-4803, hsa-miR-320e, hsa-let-7i-5p, hsa-miR-335-3p, hsa-miR-31-3p, hsa-miR-2392, hsa-miR-4719, hsa-miR-6860, hsa-miR-6877-5p, hsa-miR-625-5p, hsa-miR-488-5p, hsa-miR-874-3p, hsa-miR-4491, hsa-miR-23c,
hsa-miR-4678, hsa-miR-575, hsa-miR-644a, hsa-miR-8062, hsa-miR-5189-5p, hsa-miR-1208, hsa-miR-6834-5p, hsa-miR-571, hsa-miR-548ac, hsa-miR-548az-5p, hsa-miR-4747-5p, hsa-miR-5694, hsa-miR-6760-5p, hsa-miR-604, hsa-miR-4695-3p, hsa-miR-6769a-3p, hsa-miR-3606-3p, hsa-miR-513b-5p, hsa-miR-4487, hsa-miR-661, hsa-miR-4710, hsa-miR-5682, hsa-miR-3942-3p, hsa-miR-30c-2-3p, hsa-miR-125b-2-3p,
hsa-miR-6788-5p, hsa-miR-106b-5p, hsa-miR-16-5p, hsa-miR-4474-5p, hsa-miR-548d-5p, hsa-miR-1298-3p, hsa-miR-6757-5p, hsa-miR-6888-5p, hsa-miR-98-5p, hsa-miR-4701-5p, hsa-miR-33a-3p, hsa-miR-450b-5p, hsa-miR-5189-3p, hsa-miR-4697-5p, hsa-miR-873-3p, hsa-miR-6784-3p, hsa-miR-126-5p, hsa-miR-5580-3p, hsa-miR-501-5p, hsa-miR-1285-3p, hsa-miR-3191-3p, hsa-miR-187-5p, hsa-miR-136-3p, hsa-miR-4252, hsa-miR-503-5p,
hsa-miR-3151-5p, hsa-miR-4793-5p, hsa-miR-424-3p, hsa-miR-4693-3p, hsa-miR-485-5p, hsa-miR-4506, hsa-miR-3192-5p, hsa-miR-199a-3p, hsa-miR-6077, hsa-miR-4310, hsa-miR-586, hsa-miR-10b-5p, hsa-miR-6515-3p, hsa-miR-8085, hsa-miR-1914-3p, hsa-miR-6756-3p, hsa-miR-3650, hsa-miR-760, hsa-miR-7112-5p, hsa-miR-4478, hsa-miR-197-3p, hsa-miR-1253, hsa-miR-4527, hsa-miR-3909, hsa-miR-139-3p,
hsa-miR-670-5p, hsa-miR-6727-3p, hsa-miR-30b-3p, hsa-miR-4446-3p, hsa-miR-96-5p, hsa-miR-126-3p, hsa-miR-6852-3p, hsa-miR-548ad-3p, hsa-miR-8071, hsa-miR-4689, hsa-miR-128-1-5p, hsa-miR-548am-3p, hsa-miR-548u, hsa-miR-149-3p, hsa-miR-92b-3p, hsa-miR-2278, hsa-miR-548ap-3p, hsa-miR-7110-5p, hsa-miR-133a-5p, hsa-miR-142-5p, hsa-miR-4477b, hsa-miR-6792-3p, hsa-miR-421, hsa-miR-6505-5p, hsa-miR-548a-5p,
hsa-miR-4441, hsa-miR-3144-5p, hsa-miR-5589-5p, hsa-miR-7-5p, hsa-miR-3065-3p, hsa-miR-3154, hsa-miR-3129-3p, hsa-miR-7161-5p, hsa-miR-3122, hsa-let-7a-2-3p, hsa-miR-1227-5p, hsa-miR-5196-5p, hsa-miR-4298, hsa-miR-6836-5p, hsa-miR-642b-3p, hsa-miR-203b-3p, hsa-miR-150-5p, hsa-miR-548bb-5p, hsa-miR-548i, hsa-miR-342-5p, hsa-miR-4424, hsa-miR-6721-5p, hsa-miR-6889-5p, hsa-miR-6752-3p, hsa-miR-1252-5p,
hsa-miR-4709-3p, hsa-miR-939-3p, hsa-miR-3140-3p, hsa-miR-4685-3p, hsa-miR-19a-3p, hsa-miR-5194, hsa-miR-5089-5p, hsa-miR-4646-5p, hsa-miR-452-3p, hsa-miR-410-3p, hsa-miR-7515, hsa-miR-6865-3p, hsa-miR-6855-3p, hsa-miR-372-3p, hsa-miR-221-5p, hsa-miR-210-5p, hsa-miR-3915, hsa-miR-3120-5p, hsa-miR-382-5p, hsa-miR-551b-3p, hsa-miR-30d-5p, hsa-miR-6827-3p, hsa-let-7d-5p, hsa-miR-3666, hsa-miR-5088-5p,
hsa-miR-3714, hsa-miR-4267, hsa-miR-29b-1-5p, hsa-miR-1910-3p, hsa-miR-1236-3p, hsa-miR-6743-5p, hsa-miR-6878-3p, hsa-miR-3664-5p, hsa-miR-22-3p, hsa-miR-374b-5p, hsa-miR-4304, hsa-miR-588, hsa-miR-6767-3p, hsa-miR-495-3p, hsa-miR-2276-3p, hsa-miR-4798-5p, hsa-miR-4670-3p, hsa-miR-3171, hsa-miR-6499-3p, hsa-miR-133a-3p, hsa-miR-335-5p, hsa-miR-3132, hsa-miR-15a-5p, hsa-let-7b-5p, hsa-miR-3677-5p,
hsa-miR-8088, hsa-miR-6780b-5p, hsa-miR-548ax, hsa-miR-122-3p, hsa-miR-216a-3p, hsa-miR-6738-5p, hsa-miR-382-3p, hsa-miR-148b-5p, hsa-miR-6849-3p, hsa-miR-4433a-3p, hsa-miR-6756-5p, hsa-miR-6795-3p, hsa-miR-4469, hsa-miR-5692b, hsa-miR-6781-5p, hsa-miR-6866-5p, hsa-miR-6862-3p, hsa-miR-520f-5p, hsa-miR-98-3p, hsa-miR-6506-5p, hsa-miR-6895-3p, hsa-miR-4308, hsa-miR-8077, hsa-miR-4711-5p, hsa-miR-4251,
hsa-miR-377-5p, hsa-miR-651-5p, hsa-miR-548t-3p, hsa-miR-6809-3p, hsa-miR-3123, hsa-miR-6753-5p, hsa-miR-4731-3p, hsa-miR-7153-3p, hsa-miR-6890-5p, hsa-let-7e-5p, hsa-miR-147a, hsa-miR-423-3p, hsa-miR-616-5p, hsa-miR-653-3p, hsa-miR-4447, hsa-miR-659-3p, hsa-miR-5007-3p, hsa-miR-4516, hsa-miR-1911-3p, hsa-miR-4644, hsa-miR-133b, hsa-miR-3672, hsa-miR-26b-5p, hsa-miR-3663-3p, hsa-miR-548ar-5p,
hsa-miR-4795-3p, hsa-miR-605-3p, hsa-miR-105-3p, hsa-miR-196a-5p, hsa-miR-3187-3p, hsa-miR-6732-3p, hsa-miR-548b-5p, hsa-miR-6855-5p, hsa-miR-548bb-3p, hsa-miR-4428, hsa-miR-6807-3p, hsa-miR-7157-5p, hsa-miR-5680, hsa-miR-4764-5p, hsa-miR-6515-5p, hsa-miR-3140-5p, hsa-miR-4494, hsa-miR-3692-5p, hsa-miR-6842-5p, hsa-miR-6746-5p, hsa-miR-3689c, hsa-miR-548ab, hsa-miR-6779-5p, hsa-miR-5692c, hsa-miR-378a-3p,
hsa-miR-99b-5p, hsa-miR-1207-3p, hsa-miR-619-5p, hsa-miR-376b-5p, hsa-miR-6856-5p, hsa-miR-346, hsa-miR-4421, hsa-miR-4698, hsa-miR-365a-3p, hsa-miR-4742-3p, hsa-miR-3192-3p, hsa-miR-375-3p, hsa-miR-411-5p, hsa-miR-7152-3p, hsa-miR-22-5p, hsa-miR-7154-3p, hsa-miR-4460, hsa-miR-4735-5p, hsa-miR-6716-5p, hsa-miR-6776-5p, hsa-miR-6876-5p, hsa-miR-6130, hsa-miR-4305, hsa-miR-4729, hsa-miR-28-3p,
hsa-miR-6715a-3p, hsa-miR-6892-3p, hsa-miR-548av-5p, hsa-miR-6747-3p, hsa-miR-15b-5p, hsa-miR-1260b, hsa-miR-1245a, hsa-miR-507, hsa-miR-520d-3p, hsa-miR-1237-5p, hsa-miR-638, hsa-miR-3119, hsa-miR-6747-5p, hsa-miR-6829-3p, hsa-miR-5009-5p, hsa-miR-6742-3p, hsa-miR-195-5p, hsa-miR-615-3p, hsa-miR-6796-3p, hsa-miR-5571-5p, hsa-miR-3940-3p, hsa-miR-409-5p, hsa-miR-137-3p, hsa-miR-4688, hsa-miR-1226-3p,
hsa-miR-490-5p, hsa-miR-4696, hsa-miR-612, hsa-miR-8054, hsa-miR-559, hsa-miR-449a, hsa-miR-5586-5p, hsa-miR-3713, hsa-miR-1264, hsa-miR-5587-5p, hsa-miR-873-5p, hsa-miR-6857-3p, hsa-let-7f-5p, hsa-miR-4665-5p, hsa-miR-155-5p, hsa-miR-6822-5p, hsa-miR-4753-5p, hsa-miR-3908, hsa-miR-3929, hsa-miR-6859-5p, hsa-miR-5692a, hsa-miR-451a, hsa-miR-6805-5p, hsa-miR-3682-3p, hsa-miR-548aq-5p,
hsa-miR-3934-3p, hsa-miR-3173-3p, hsa-miR-106b-3p, hsa-miR-887-5p, hsa-miR-4422, hsa-miR-519d-3p, hsa-miR-6737-5p, hsa-miR-302d-3p, hsa-miR-6739-5p, hsa-miR-4483, hsa-miR-4275, hsa-miR-8081, hsa-miR-564, hsa-miR-148a-3p, hsa-miR-7107-5p, hsa-miR-3156-3p, hsa-miR-1262, hsa-miR-6502-3p, hsa-miR-182-5p, hsa-miR-6731-5p, hsa-miR-633, hsa-miR-5191, hsa-miR-1251-3p, hsa-miR-650, hsa-miR-4705,
hsa-miR-4756-3p, hsa-miR-6895-5p, hsa-miR-6893-5p, hsa-miR-6511b-5p, hsa-miR-5702, hsa-miR-212-5p, hsa-miR-551b-5p, hsa-miR-640, hsa-miR-4720-3p, hsa-miR-141-3p, hsa-miR-6791-3p, hsa-miR-5088-3p, hsa-miR-222-5p, hsa-miR-449b-5p, hsa-miR-510-3p, hsa-miR-3689a-3p, hsa-miR-3152-3p, hsa-miR-548w, hsa-miR-194-5p, hsa-miR-944, hsa-miR-6882-5p, hsa-miR-5688, hsa-miR-132-3p, hsa-miR-329-3p, hsa-miR-3918,
hsa-miR-4538, hsa-miR-670-3p, hsa-miR-148b-3p, hsa-miR-5690, hsa-miR-1185-2-3p, hsa-miR-4740-5p, hsa-miR-548ao-5p, hsa-miR-6783-5p, hsa-miR-1206, hsa-miR-6845-5p, hsa-miR-3913-3p, hsa-miR-9-5p, hsa-miR-6762-5p, hsa-miR-6732-5p, hsa-miR-186-3p, hsa-miR-4307, hsa-miR-6797-5p, hsa-miR-6778-3p, hsa-miR-371b-5p, hsa-miR-7150, hsa-miR-1307-3p, hsa-miR-1178-5p, hsa-miR-5689, hsa-miR-548s, hsa-miR-6867-5p,
hsa-miR-5585-5p, hsa-miR-3165, hsa-miR-146b-5p, hsa-miR-1249-5p, hsa-miR-3925-5p, hsa-miR-330-3p, hsa-miR-6777-5p, hsa-miR-6086, hsa-miR-4722-3p, hsa-miR-4779, hsa-miR-450a-1-3p, hsa-miR-493-3p, hsa-miR-2909, hsa-miR-4795-5p, hsa-miR-888-5p, hsa-miR-4477a, hsa-miR-4458, hsa-miR-6817-3p, hsa-miR-337-3p, hsa-miR-4529-3p, hsa-miR-503-3p, hsa-miR-4732-3p, hsa-miR-544b, hsa-miR-548j-5p, hsa-miR-378a-5p,
hsa-miR-302b-5p, hsa-miR-185-5p, hsa-miR-4793-3p, hsa-miR-3183, hsa-miR-527, hsa-miR-885-3p, hsa-miR-489-3p, hsa-miR-548ar-3p, hsa-miR-139-5p, hsa-miR-1246, hsa-miR-596, hsa-miR-6820-5p, hsa-miR-129-5p, hsa-miR-4632-3p, hsa-miR-454-3p, hsa-miR-940, hsa-miR-6771-3p, hsa-miR-320c, hsa-miR-130a-5p, hsa-miR-3163, hsa-miR-6830-3p, hsa-miR-4742-5p, hsa-miR-6503-5p, hsa-miR-6790-3p, hsa-miR-6733-5p,
hsa-miR-579-3p, hsa-miR-3662, hsa-miR-574-3p, hsa-miR-4495, hsa-miR-3977, hsa-miR-4733-3p, hsa-miR-149-5p, hsa-miR-27a-3p, hsa-miR-130b-5p, hsa-miR-324-3p, hsa-miR-4728-5p, hsa-miR-3916, hsa-miR-4695-5p, hsa-miR-3184-5p, hsa-miR-3678-3p, hsa-miR-769-3p, hsa-miR-372-5p, hsa-miR-664b-3p, hsa-miR-340-3p, hsa-miR-6728-3p, hsa-miR-3120-3p, hsa-miR-6843-3p, hsa-miR-106a-3p, hsa-miR-5587-3p, hsa-miR-6894-3p,
hsa-miR-204-5p, hsa-let-7g-3p, hsa-miR-4270, hsa-miR-3179, hsa-miR-5584-3p, hsa-miR-3121-3p, hsa-miR-4749-3p, hsa-miR-301b-3p, hsa-miR-574-5p, hsa-miR-6887-3p, hsa-miR-151a-3p, hsa-miR-6782-3p, hsa-miR-4513, hsa-miR-297, hsa-miR-548au-5p, hsa-miR-433-5p, hsa-miR-6780a-5p, hsa-miR-300, hsa-miR-6781-3p, hsa-miR-7111-5p, hsa-miR-5584-5p, hsa-miR-937-5p, hsa-miR-6819-5p, hsa-miR-4638-5p, hsa-miR-4254,
hsa-miR-128-2-5p, hsa-miR-6507-5p, hsa-miR-6864-3p, hsa-miR-619-3p, hsa-miR-7703, hsa-miR-3127-3p, hsa-miR-23b-3p, hsa-miR-362-3p, hsa-miR-367-3p, hsa-miR-6821-3p, hsa-miR-802, hsa-miR-3190-5p, hsa-miR-6769b-5p, hsa-miR-4528, hsa-miR-4784, hsa-miR-627-5p, hsa-miR-6513-3p, hsa-miR-4681, hsa-miR-1271-3p, hsa-miR-5583-5p, hsa-miR-450b-3p, hsa-miR-4635, hsa-miR-513c-3p, hsa-miR-125b-5p, hsa-miR-512-3p,
hsa-miR-548o-3p, hsa-miR-548e-5p, hsa-miR-154-3p, hsa-miR-4664-5p, hsa-miR-4454, hsa-miR-520e-3p, hsa-miR-1321, hsa-miR-876-3p, hsa-miR-181a-5p, hsa-miR-486-3p, hsa-miR-374a-5p, hsa-miR-425-5p, hsa-miR-1268b, hsa-miR-6828-3p, hsa-miR-6870-5p, hsa-miR-130a-3p, hsa-miR-4429, hsa-miR-99a-3p, hsa-miR-6846-5p, hsa-miR-6868-3p, hsa-miR-1237-3p, hsa-miR-642b-5p, hsa-miR-631, hsa-miR-493-5p, hsa-miR-6837-5p,
hsa-miR-1183, hsa-miR-3129-5p, hsa-miR-32-5p, hsa-miR-6883-5p, hsa-miR-363-5p, hsa-miR-4722-5p, hsa-miR-6882-3p, hsa-miR-4653-5p, hsa-miR-181d-5p, hsa-miR-3606-5p, hsa-miR-4720-5p, hsa-miR-125a-3p, hsa-miR-4504, hsa-miR-1229-5p, hsa-miR-26a-5p, hsa-let-7f-2-3p, hsa-miR-377-3p, hsa-miR-3973, hsa-miR-4434, hsa-miR-210-3p, hsa-miR-1269a, hsa-miR-1228-3p, hsa-miR-4724-5p, hsa-miR-548k, hsa-miR-6891-3p,
hsa-miR-6813-3p, hsa-miR-4662a-5p, hsa-miR-6787-5p, hsa-miR-4699-5p, hsa-miR-203a-5p, hsa-miR-4651, hsa-miR-371b-3p, hsa-miR-3689b-3p, hsa-miR-3609, hsa-miR-370-5p, hsa-miR-136-5p, hsa-miR-4524a-3p, hsa-miR-7705, hsa-miR-128-3p, hsa-miR-3914, hsa-miR-3117-5p, hsa-miR-6787-3p, hsa-miR-3944-5p, hsa-miR-1295b-5p, hsa-miR-6715b-3p, hsa-miR-590-3p, hsa-miR-4668-5p, hsa-miR-4465, hsa-miR-4768-3p, hsa-miR-373-3p,
hsa-miR-7111-3p, hsa-miR-3138, hsa-miR-1305, hsa-miR-1245b-3p, hsa-miR-196b-5p, hsa-miR-1266-5p, hsa-miR-1277-5p, hsa-miR-4533, hsa-miR-1281, hsa-miR-302d-5p, hsa-miR-4271, hsa-miR-765, hsa-miR-642a-3p, hsa-miR-30a-3p, hsa-miR-573, hsa-miR-5008-5p, hsa-miR-519c-3p, hsa-miR-4744, hsa-miR-496, hsa-miR-1915-5p, hsa-miR-548c-3p, hsa-miR-4762-3p, hsa-miR-629-3p, hsa-miR-100-5p, hsa-miR-4639-3p,
hsa-miR-6873-5p, hsa-miR-614, hsa-miR-522-3p, hsa-miR-497-5p, hsa-miR-6891-5p, hsa-miR-6872-5p, hsa-miR-7976, hsa-miR-298, hsa-miR-1224-5p, hsa-miR-505-5p, hsa-miR-155-3p, hsa-miR-548q, hsa-miR-603, hsa-miR-1288-3p, hsa-miR-383-3p, hsa-miR-30b-5p, hsa-miR-3681-3p, hsa-miR-6127, hsa-miR-1304-3p, hsa-miR-8073, hsa-miR-557, hsa-miR-6857-5p, hsa-miR-205-5p, hsa-miR-548n, hsa-miR-636,
hsa-miR-4753-3p, hsa-miR-6516-5p, hsa-miR-3921, hsa-miR-658, hsa-miR-223-3p, hsa-miR-3646, hsa-miR-10a-5p, hsa-miR-6868-5p, hsa-miR-29a-5p, hsa-miR-25-3p, hsa-miR-4801, hsa-miR-6754-5p, hsa-miR-500a-3p, hsa-miR-1272, hsa-miR-675-5p, hsa-miR-4485-5p, hsa-miR-6861-3p, hsa-miR-6782-5p, hsa-miR-124-3p, hsa-miR-607, hsa-miR-224-3p, hsa-miR-1297, hsa-miR-340-5p, hsa-miR-32-3p, hsa-miR-369-3p,
hsa-miR-4464, hsa-miR-7977, hsa-miR-345-3p, hsa-miR-4282, hsa-miR-548ah-5p, hsa-miR-8063, hsa-let-7b-3p, hsa-miR-6873-3p, hsa-miR-3976, hsa-miR-1224-3p, hsa-miR-628-5p, hsa-miR-759, hsa-miR-193b-5p, hsa-miR-4325, hsa-miR-8089, hsa-miR-520c-3p, hsa-miR-548p, hsa-miR-3941, hsa-miR-548as-5p, hsa-miR-6751-3p, hsa-miR-1913, hsa-miR-3612, hsa-let-7a-5p, hsa-miR-6513-5p, hsa-miR-6757-3p,
hsa-miR-4709-5p, hsa-miR-195-3p, hsa-miR-1260a, hsa-miR-4518, hsa-miR-629-5p, hsa-miR-4281, hsa-miR-3680-3p, hsa-miR-3685, hsa-miR-30e-3p, hsa-miR-6870-3p, hsa-miR-125b-1-3p, hsa-miR-4733-5p, hsa-miR-331-3p, hsa-miR-6816-5p, hsa-miR-541-5p, hsa-miR-34b-3p, hsa-miR-3681-5p, hsa-miR-34c-5p, hsa-miR-520a-3p, hsa-miR-6794-3p, hsa-miR-4645-3p, hsa-miR-93-3p, hsa-miR-181b-5p, hsa-miR-6811-5p, hsa-miR-5186,
hsa-miR-4318, hsa-miR-589-5p, hsa-miR-25-5p, hsa-miR-6742-5p, hsa-miR-8058, hsa-miR-4319, hsa-miR-183-5p, hsa-miR-4302, hsa-miR-767-3p, hsa-miR-4324, hsa-miR-892c-5p, hsa-miR-5011-5p, hsa-let-7f-1-3p, hsa-miR-6758-5p, hsa-miR-5691, hsa-miR-548ah-3p, hsa-miR-3153, hsa-miR-6745, hsa-miR-3936, hsa-miR-548ay-5p, hsa-miR-548f-3p, hsa-miR-92a-2-5p, hsa-miR-200a-3p, hsa-miR-4311, hsa-miR-6073,
hsa-miR-3194-5p, hsa-miR-4444, hsa-miR-548an, hsa-miR-5000-3p, hsa-miR-4279, hsa-miR-4500, hsa-miR-938, hsa-miR-3194-3p, hsa-miR-6516-3p, hsa-miR-15b-3p, hsa-miR-4797-5p, hsa-miR-4747-3p, hsa-miR-202-3p, hsa-miR-193a-3p, hsa-miR-590-5p, hsa-miR-3943, hsa-miR-23a-3p, hsa-miR-92a-3p, hsa-miR-5699-3p, hsa-miR-5703, hsa-miR-3928-3p, hsa-miR-373-5p, hsa-miR-3145-5p, hsa-miR-6853-3p, hsa-miR-5683,
hsa-miR-302e, hsa-miR-374c-3p, hsa-miR-3659, hsa-miR-7847-3p, hsa-miR-511-5p, hsa-miR-1324, hsa-miR-877-3p, hsa-miR-4673, hsa-miR-5093, hsa-miR-34b-5p, hsa-miR-484, hsa-miR-6840-5p, hsa-miR-3189-3p, hsa-miR-4652-5p, hsa-miR-184, hsa-miR-1279, hsa-miR-4756-5p, hsa-miR-545-5p, hsa-miR-5197-3p, hsa-miR-548ad-5p, hsa-miR-299-5p, hsa-miR-191-3p, hsa-miR-4739, hsa-miR-4786-5p, hsa-miR-519a-3p,
hsa-miR-223-5p, hsa-miR-4484, hsa-miR-5585-3p, hsa-miR-320a-3p, hsa-miR-6784-5p, hsa-miR-4436a, hsa-miR-4479, hsa-miR-936, hsa-miR-7113-5p, hsa-miR-4430, hsa-miR-483-3p, hsa-miR-6804-5p, hsa-miR-3116, hsa-miR-4278, hsa-miR-212-3p, hsa-miR-3117-3p, hsa-miR-30c-5p, hsa-miR-4287, hsa-miR-7158-3p, hsa-miR-6874-3p, hsa-miR-188-3p, hsa-miR-561-3p, hsa-miR-93-5p, hsa-miR-4517, hsa-miR-4438,
hsa-miR-6811-3p, hsa-miR-1234-3p, hsa-miR-141-5p, hsa-miR-4649-3p, hsa-miR-520f-3p, hsa-miR-6832-3p, hsa-miR-302c-3p, hsa-miR-4330, hsa-miR-548ae-3p, hsa-miR-497-3p, hsa-miR-3158-3p, hsa-miR-125a-5p, hsa-miR-548ak, hsa-miR-214-5p, hsa-miR-8084, hsa-miR-548aj-3p, hsa-miR-29b-2-5p, hsa-miR-3145-3p, hsa-miR-101-5p, hsa-miR-219a-1-3p, hsa-miR-7151-3p, hsa-miR-3150b-3p, hsa-miR-645, hsa-miR-146a-5p, hsa-miR-1468-3p,
hsa-miR-532-3p, hsa-miR-548aa, hsa-miR-199a-5p, hsa-miR-665, hsa-miR-5003-5p, hsa-miR-19b-3p, hsa-miR-4663, hsa-miR-4323, hsa-miR-107, hsa-miR-1269b, hsa-miR-2861, hsa-miR-4657, hsa-miR-30a-5p, hsa-miR-6741-3p, hsa-miR-608, hsa-miR-4723-3p, hsa-miR-4435, hsa-miR-6799-3p, hsa-miR-4295, hsa-miR-508-5p, hsa-miR-4672, hsa-miR-4537, hsa-miR-1276, hsa-miR-4457, hsa-miR-3654,
hsa-miR-5007-5p, hsa-miR-424-5p, hsa-miR-520g-3p, hsa-miR-33a-5p, hsa-miR-1302, hsa-miR-4277, hsa-miR-7153-5p, hsa-miR-6770-5p, hsa-miR-511-3p, hsa-miR-99a-5p, hsa-miR-1247-3p, hsa-miR-4761-3p, hsa-miR-18a-3p, hsa-miR-144-3p, hsa-miR-1258, hsa-miR-6079, hsa-miR-2467-3p, hsa-miR-122-5p, hsa-miR-6805-3p, hsa-miR-4768-5p, hsa-miR-1912-3p, hsa-miR-548y, hsa-miR-224-5p, hsa-miR-6726-3p, hsa-miR-221-3p,
hsa-miR-7155-5p, hsa-miR-4645-5p, hsa-miR-30d-3p, hsa-miR-6858-3p, hsa-miR-4693-5p, hsa-miR-193b-3p, hsa-miR-3158-5p, hsa-miR-4314, hsa-miR-491-5p, hsa-miR-4520-3p, hsa-miR-4515, hsa-miR-6799-5p, hsa-miR-656-3p, hsa-miR-3137, hsa-miR-548e-3p, hsa-miR-584-3p, hsa-miR-6881-3p, hsa-miR-7156-3p, hsa-miR-6514-3p, hsa-miR-4748, hsa-miR-29b-3p, hsa-miR-181c-5p, hsa-miR-6075, hsa-miR-8065, hsa-miR-504-3p,
hsa-miR-4264, hsa-miR-196a-3p, hsa-miR-144-5p, hsa-miR-1197, hsa-miR-627-3p, hsa-miR-877-5p, hsa-miR-6832-5p, hsa-let-7c-5p, hsa-miR-27b-3p, hsa-miR-5002-5p, hsa-miR-3617-5p, hsa-miR-6816-3p, hsa-miR-4789-5p, hsa-miR-494-3p, hsa-miR-3913-5p, hsa-miR-345-5p, hsa-miR-4999-3p, hsa-miR-4289, hsa-miR-1293, hsa-miR-3135a, hsa-miR-6511a-5p, hsa-miR-4676-5p, hsa-miR-194-3p, hsa-miR-1273h-5p, hsa-miR-548z,
hsa-miR-218-5p, hsa-miR-6888-3p, hsa-miR-550a-3-5p, hsa-miR-4797-3p, hsa-miR-6744-3p, hsa-miR-576-3p, hsa-miR-6818-5p, hsa-miR-4680-5p, hsa-miR-1238-3p, hsa-miR-6728-5p, hsa-miR-499b-5p, hsa-miR-4713-5p, hsa-miR-3196, hsa-miR-6755-5p, hsa-miR-380-3p, hsa-miR-4509, hsa-miR-764, hsa-miR-487a-3p, hsa-miR-4439, hsa-miR-4329, hsa-miR-548aq-3p, hsa-miR-548l, hsa-miR-766-5p, hsa-miR-548f-5p, hsa-miR-6741-5p,
hsa-miR-4433b-3p, hsa-miR-492, hsa-miR-30e-5p, hsa-miR-567, hsa-miR-3202, hsa-miR-1301-3p, hsa-miR-891a-3p, hsa-miR-4772-3p, hsa-miR-942-5p, hsa-miR-4755-3p, hsa-miR-7110-3p, hsa-miR-6840-3p, hsa-miR-5696, hsa-miR-92a-1-5p, hsa-miR-6825-5p, hsa-miR-129-1-3p, hsa-miR-7850-5p, hsa-miR-1182, hsa-miR-3664-3p, hsa-miR-548j-3p, hsa-miR-504-5p, hsa-miR-6752-5p, hsa-miR-4684-5p, hsa-miR-3911, hsa-miR-3185,
hsa-miR-7853-5p, hsa-miR-3180-3p, hsa-miR-3927-3p, hsa-miR-4727-3p, hsa-miR-3124-3p, hsa-miR-190a-3p, hsa-miR-1301-5p, hsa-miR-5004-5p, hsa-miR-8485, hsa-miR-8064, hsa-miR-376c-5p, hsa-miR-6502-5p, hsa-miR-3926, hsa-miR-4450
